IGLV1-44 (Homo sapiens): relations recorded in curated interaction databases

IGLV1-44 interacts with FANCD2 (BioGRID) [PMID 31180492].